Organism: Homo sapiens
Source: Enrichr library Rummagene signatures
Set type: gene sets mined from supplementary tables of open-access papers
Resource: https://rummagene.com/

Labelled up (34):
- APCDD1 (APC down-regulated 1)
- AXIN2 (axin 2)
- B3GNT2 (UDP-GlcNAc:betaGal beta-1,3-N-acetylglucosaminyltransferase 2)
- BMP4 (bone morphogenetic protein 4)
- BMP7 (bone morphogenetic protein 7)
- CLDN8 (claudin 8)
- CYP24A1 (cytochrome P450 family 24 subfamily A member 1)
- DDIT4L (DNA damage inducible transcript 4 like)
- FAM171B (family with sequence similarity 171 member B)
- FBXO32 (F-box protein 32)
- IGFL2 (IGF like family member 2)
- IGFL3 (IGF like family member 3)
- IGFL4 (IGF like family member 4)
- KRTAP3-1 (keratin associated protein 3-1)
- LBH (LBH regulator of Wnt signaling pathway)
- LPAR1 (lysophosphatidic acid receptor 1)
- MAB21L4 (mab-21 like 4)
- MFSD2A (MFSD2 lysolipid transporter A, lysophospholipid)
- NKD1 (NKD inhibitor of Wnt signaling pathway 1)
- PCDH8 (protocadherin 8)
- PPFIBP1 (PPFIB scaffold protein 1)
- PPP1R3C (protein phosphatase 1 regulatory subunit 3C)
- PTGER2 (prostaglandin E receptor 2)
- ROR1 (ROR family WNT receptor 1)
- SEMA3A (semaphorin 3A)
- SLC39A10 (solute carrier family 39 member 10)
- SNCAIP (synuclein alpha interacting protein)
- SNTB1 (syntrophin beta 1)
- TFPI2 (tissue factor pathway inhibitor 2)
- TLR1 (toll like receptor 1)
- TMEM64 (transmembrane protein 64)
- XKRX (XK related X-linked)
- ZNF703 (zinc finger protein 703)
- ZNRF3 (zinc and ring finger 3)

Gene set: PMC4388387-pone.0122333.s003.xlsx-30 WTG Up 6 WTG down-Bibiographic Analysis About Wnt Target Genes Up- And Down-Regulated In Both TNBC Cell Lines HCC38 And MDA-MB-468 Stimulated With Wnt3a For 6H
Study: PMC4388387
